CTCF_CH12.LX_mm9_1
Mus musculus (genes given as human orthologs), Harmonizome dataset ENCODE Transcription Factor Binding Site Profiles

Set type: transcription factor binding site profile
Association: gene-transcription factor binding site profile associations by binding of transcription factor near transcription start site of gene in cell line
Measurement: transcription factor DNA-binding by ChIP-seq

Genes (2110):
WRNIP1, OXLD1, CRY1, MIR187, CATSPERG, TNFRSF11B, FBL, LTB, NPDC1, ILF3, SNORD110, WDFY2, SIRT7, KCNA7, MRGBP, CUTC, IRAK3, CORO2A, SNRPE, NME6, TBCC, NABP2, EGR1, DPYSL5, MRPS23,
CDC6, SYNGR1, CDC16, TSPAN10, R3HDM2, DEF8, CFAP77, MYH4, DDX23, NRTN, TGFBR1, PLD2, TRPM5, GET1, ZCCHC9, RTN2, PCDHB16, UTP6, CIAO3, ALOX12P2, PSMB4, CASTOR1, FYB2, PDXDC1, FANCI,
CBR3, ASB16, DHRS1, TWSG1, UPF3A, STPG1, CDIPT, ANKRD46, KIRREL1, HMG20B, MSL1, PCDHA4, C16orf46, PSMD6, ATP6V1G2, RBP3, NOP10, FAM187B, GATA3, SMAGP, UCKL1, BUB1, GYS1, HERC3, FASTKD5,
TANGO2, ARPC5, ASB4, HOOK2, POLR2C, CALCOCO2, FLVCR2, POLE2, PSMG3, CYP2W1, NFATC1, PPP5C, NPBWR1, FHOD3, PHF1, SEMA5A, FANCA, SCN5A, HSPB9, INSRR, PCDHA8, VTA1, ARRDC2, MYO7A, TNNI3,
CRLS1, CHMP7, NDUFAF4, MSRB1, NFKBIL1, CPSF7, RELT, NIPSNAP2, NTN5, MUS81, FBXO32, ADGRF3, TMCO1, GDF2, SPATA33, RINT1, CTDSP1, LRCH1, IL9R, SPMAP1, BBS1, TNNI2, THCYTX, COX6A1, RBM45,
ATXN1L, KDELR1, RILPL2, RNF207, NECAP2, XTBD1, ASIC1, POLR1A, ELAPOR1, HJURP, DRC10, EPHA1, HMGCS2, RABEPK, OR2AG2, TIMCC, PSMC3IP, KCNH1, GABPB2, LGR6, HSD3B7, DDIAS, DEPTOR, ELF4, DENND2B,
MICAL2, SDAD1, CCIN, OLFML2A, IL20RA, C22orf23, MLST8, CBFA2T3, LPCAT4, SAP25, PSMD1, TMEM242, HBQ1, HTR3B, PHRF1, PSMD2, TSPAN1, PGGHG, DGCR6, SLC5A5, KCNQ3, SERPINB1, S100A7A, PPRC1, MED11,
LRRC45, MIR92B, KMT2B, SNRPD1, ABT1, COPS7A, CDK18, MARCHF9, LRRC24, COL23A1, UCHL3, GPRASP2, ATG101, SOCS1, KLC3, RXFP3, RRH, PCDHGA11, MCAT, ADSS1, MAGT1, WRAP53, COX17, DTL, RGS20,
CFAP68, ALPL, XRCC5, ADPRHL1, CCDC124, UTP3, FITM2, ADCK5, RAD51D, SF3B2, SEC14L1, HNRNPDL, ASB6, GORASP2, EHBP1L1, MRPS2, GOLGA2, BCR, TUBB, SLX1B, PPP2CB, S100A14, DYNLT5, PTK2B, PHOSPHO2,
TMEM141, CXCR4, ADAR, TIAL1, S100A6, SCN2B, TCAF2, DNAJC11, TMEM14A, GFM1, GPAA1, ATP6V1D, HARS2, PIGY, ANKRD13B, CHRNB4, VSIR, LYRM9, DDX41, MEGF8, ATP5ME, DOP1A, KEAP1, HLA-DQA1, SEMA3G,
PSMG2, TMEM167B, SMIM8, AIRE, TNR, GNAT1, RAB27A, SMPD4, NDUFAF2, MYC, DDO, LBH, RDH11, RUVBL2, FXYD3, IDUA, SNORA17A, ZAR1L, GEMIN4, PLEKHG5, RASGEF1C, CHRM1, ACRBP, HASPIN, GOSR1,
CATSPERZ, GRIK4, RCC1, GTF3C6, STOML1, ZC3H12D, C1QBP, REXO1, RHOQ, CPT1A, PSTK, GALT, NOPCHAP1, RNASEL, NT5C, SOX15, CCL1, ATG9B, ABHD14A, CASKIN2, PACRG, CTHRC1, NONO, PGAM5, SCGB1C1,
SLC17A7, MEAK7, MTHFS, PCGF1, AMIGO3, FERRY3, PAIP2, ATP5PB, RNF139, AP1M1, SLX9, PINX1, TIMM22, CUL5, SNORD83B, PROM2, TSHR, WDR25, MORN3, ADAMTS16, LRRC71, WWOX, RCOR1, PPM1J, DPH7,
FAM178B, CGNL1, HCRT, NUP50, IRF9, ANKRD2, MIR148B, ALS2, MADCAM1, ALKBH2, RNF215, SMPDL3A, MIR1199, MIR449C, NME8, TJP2, COPG1, OGFR, KIFC1, MTFP1, ALOXE3, ATP2C2, DDR1, GOT1L1, RMC1,
ZNF729, DNM1, ERICH6B, LYRM7, MATCAP2, ATP6V0E2, PLPP2, AP5S1, CEP70, PIP5K1C, TSEN54, ALG10B, DLX3, TRMO, CHCT1, NCAPG, MRPL50, RAMAC, ZNF830, CREBL2, QTRT2, DUSP13B, B4GALNT1, CDH24, RABAC1,
DNAJB5, STAT6, PDS5A, SLC25A45, FIG4, MELTF, GRM8, RPL36, TRAPPC5, UBOX5, SLC26A2, KLF16, CRIPTO, EXT2, NFKB2, RWDD2B, SOX6, WSB2, CCDC88C, NDUFC1, SLC1A4, CCDC186, SPRYD4, FADD, MTMR9,
SERTAD3, MAPKBP1, TSPAN18, LOC100505767, CRB2, RBPJL, TMEM250, NOL11, GIMAP8, WFDC12, MIR129-1, DGKE, BICDL2, SNAPIN, BTNL10P, IGSF11, IGFBP4, CHEK2, SLIT3, UPK2, PPP1R14A, RPH3AL, PGM3, RAMP1, P2RY13,
ETS2, PHB1, AP3M1, SUDS3, MIPEP, ABCB8, BDH2, NDUFB7, ABHD8, SACK1E, GPS2, PPM1F, INTS14, HYCC1, BEST1, NXPE4, RPL13A, GCLC, MCM5, TMED4, TMEM258, RRP9, USF3, GGA1, MSANTD1,
MAPK14, NEU1, GPX8, CEP164, GUCY1B2, SPMIP4, PPM1N, BNIP2, DYNLT2, ADPRS, CYP1A1, BBS10, WDR76, CDC14A, JRK, GPR108, ETFDH, VPS36, POLD2, SLC39A13, HTR1A, TMEM82, LPAR1, CSF3, PCDHB4,
DEFB119, FDXACB1, SNORD1C, RNF8, GBGT1, SLC36A1, SLC5A6, KLHL24, CFAP276, C1QA, SLC9A4, MXD1, C6orf118, YKT6, SNX15, CCNC, MIR141, PEX7, USP22, PLXNA2, KIFC2, UBE2I, TOMM40L, NWD1, TBX6,
LRRC75A, ZNF593, PLXDC1, DENND6B, PLEC, POU2F2, ZC2HC1C, DECR2, FKBP5, MRPL34, BPTF, NCMAP, AGO1, DIP2A, ZMYND10, DHX8, CABP1, OGFOD2, RGS3, SLC52A3, ITGB6, VAV2, THUMPD2, FAM174C, FAM151B,
LIMK2, CYP21A2, ADAMTSL2, NDUFV1, MTHFD2, C12orf56, IRF5, MGLL, COXFA4L3, TEKT4, MIR2861, DTX4, H4C3, C17orf78, HGFAC, ERMARD, CEP76, ICAM5, PENK, RCOR2, POLR2J, IZUMO1, NDUFAF3, TRAF5, ADAMTS19,
ATP6V0D1, ACTR1B, TMEM191C, SPNS1, GTF2H2, ATOSB, RAB29, TBC1D10A, SLC4A9, TOX4, TPGS1, RAPGEF1, TET1, TMEM220, MTFMT, ABRAXAS1, LLGL1, RGCC, PPOX, FAM50B, RPL18A, GOLGB1, SEMA4C, IL12B, NEMP1,
RSAD1, MAPK1IP1L, AOC2, PLPP5, NKPD1, IL36G, PCDHB5, GNPDA1, ECHDC1, COG1, BCL2, SEC22A, AIPL1, NUDT5, ST6GAL1, PINK1, TMCC2, TNS1, PTTG1, RBAK, CD300LD, PKN3, ZC3H7A, SESN3, TNFRSF8,
MIR191, BOLA2, PCDHB14, FAAP20, TRIM69, ZDHHC18, RPP14, TMEM278, USP50, ALKBH4, KPTN, TCERG1, SNAI1, GNG7, CYB561D1, RMND5B, PRSS41, NIFK, TINF2, PTPRVP, SCNN1G, GSTM1, SELENOI, CTSH, RMND1,
ERAP1, GCSAM, NUP133, CSHL1, METTL21A, RIMKLA, PSORS1C2, DHRS4, AMN, BLVRB, RRM2, ITPK1, NAE1, DCPH1, RPLP0, RPP21, NFX1, PTPN7, POMK, CTSO, HSCB, RWDD2A, PIM1, LRRK1, THAP11,
ALDH16A1, ERBB3, ARID3A, SNHG12, HEPACAM2, RNF43, SYN3, KCNG1, CYBRD1, TMEM11, LYSET, CDC42EP2, FUT7, NECTIN1, MATCAP1, LSR, MCPH1, KCTD11, ZNF219, NSUN5, NDUFS2, ISLR2, HS3ST1, RPL5, ZNF3,
DENR, ABR, TM7SF2, SH3GL1, CNNM3, OTOS, RPS14, TK1, DDX18, PTGDR2, RPAIN, NDUFA12, FAF2, TREX1, BSND, NIBAN3, PAFAH2, RPL14, MAPK3, PBRM1, GASK1B, SHCBP1, NR6A1, TMEM176A, ARRDC3,
PCDHGA3, PDZD9, LY6K, ECT2L, ELP6, HCRTR1, PPA2, THBS1, ANK3, CYP1B1, FGF7, EIF3G, DRC2, GIPR, ABTB2, TLR6, LMO1, GSTO2, EXOG, CIMIP5, FEM1A, API5, TYSND1, IRF7, MIR27A,
POLD1, CDC123, CNTNAP1, AP4E1, PTGER3, DKK3, RNF216, STIM1, TYW3, RPS29, ASXL2, MRM1, NT5C1A, IL11, TCAM1P, MTTP, DNER, DVL2, SNORA44, SNX11, MYL12B, SIGLEC5, LTB4R2, WFDC9, LARS2,
CLDN20, SLC25A38, AP1M2, NEK6, FES, LGI4, SNORA61, WDR18, ARMC9, TOR1AIP1, GOT2, MYH11, MEAF6, MARF1, MIR3960, WDR41, GUCA1B, CCNY, SERPINB9, CDIP1, EFCAB6, ACSS2, KLHL22, WFIKKN1, NPC1,
NHP2, SAMD9L, TMEM232, CLCN4, TAFA2, SLC48A1, BTG1, FJX1, SYT8, TRPC4AP, BECN1, MED13, PKD1L3, C2CD4B, BTC, PIGV, STEAP1, PAPSS2, TDRD12, TMEM170A, ELN, INPP5E, MAFA, EHD2, VAT1,
SNORD53, ELOB, PTPRU, SFXN3, RYR1, AKAP14, SCD5, ANKRD17, APBA1, GTSF1L, GNPTAB, DTWD2, MRPL4, TMEM270, FAM227A, PIERCE1, MED22, RARS1, COMTD1, BID, GRK2, ADAMTSL5, TESK1, DNAJC12, ARMC5,
NOP9, ARRB2, ADRM1, EFNB1, PCDHA6, SCRN2, ACOT2, SLFN12, ZNF786, NOXA1, NME1, POM121, IDNK, MED23, OSCP1, LYZL6, SWI5, TMEM260, RRP1, NR1I2, NUDT8, PHYH, LARP1B, PSMA1, THEM6,
RAB12, GOLT1A, PTGR1, GIPC3, CACYBP, KPNA6, PIP5KL1, PCDHB7, ITGA4, TIMM21, DLG3, RPS4X, BTBD16, DNPEP, CPLANE2, MARS1, CDS2, ALDH8A1, EID2B, ACCSL, CSK, FAM131B, TJP3, ASAP2, HLA-DOA,
FAM89B, ADAMTS15, ARHGAP30, DNAJC22, CALCA, UBE2Q1, SMIM12, UBE4A, PALM, ZNF335, UBE3D, RIPOR3, PLEKHG2, NEDD4L, MTX1, ARHGEF17, ZFTRAF1, KIF26B, BCL2A1, DPP8, GSTO1, PFDN5, DACT3, SUPT16H, LSM2,
CEP120, CLPP, FMNL3, KMT5A, QTRT1, BRI3BP, NCKIPSD, PCDHB8, KIF20B, TRPV2, SNORD49A, MIR3065, CELF5, FCHSD2, KIF23, TCIM, CSGALNACT1, NCF1, NUS1, COIL, DNASE1L3, HES2, METTL17, ZNG1A, GHR,
RAPH1, RFX7, TIMELESS, PARP3, ZBTB34, SORCS2, TRIM6-TRIM34, HIC1, DIP2B, GNG8, INTS7, NIPAL1, RNF150, TMOD4, ARF5, IRAK2, PCDHB6, PCDHGB3, SNORD52, MTHFD1L, DAPK2, AJM1, HM13, POP7, IFT46,
SEC14L4, PDRG1, SNORA7A, FANCC, ATRAID, ADSL, GLP2R, SENP3, CIROZ, KDM7A, ZSWIM7, ANGPT1, TBC1D10B, REX1BD, CSTL1, SCNM1, ZNF444, FAM161A, CD200, FLNB, GBP3, SDHAF2, SYNGR4, NHEJ1, CBLC,
CIPC, DHX34, BCL6B, OMA1, FBXL6, WBP2, TMEM92, APEH, CLDN1, MLF2, C6orf89, AFG2B, ELF3, RPL26, CDK5RAP1, PPY, NOL9, BYSL, AFMID, HIF1AN, MIR375, NPL, GJC2, URAD, ITPKB,
SNAI3, TSEN2, SAMD5, ACE, OTUD3, TMEM62, VSNL1, GCC1, FNDC9, LTBP2, WIF1, METTL2A, EMP3, PPP1R13L, EOGT, PPM1D, PIK3R5, ITGBL1, CPSF1, FLACC1, NDUFA3, TTC12, SPATA20, IFITM3, PIEZO1,
PCNT, NCBP3, TYK2, GLIPR2, OCSTAMP, PRR13, CCDC97, CYP46A1, CHKB, TRIB3, STX3, CD276, SBF1, GIGYF1, NRN1L, DMTN, TMEM87B, ATAD1, UTP25, METTL5, TSPOAP1, PPP4R3B, MC5R, POMT1, TIRAP,
TIPE2, DERA, SAMD4B, ERH, TMOD1, CPED1, OCEL1, MSL3B, ZNF638, SNX22, RAB11FIP4, MC3R, GIMAP5, FBXO7, THBD, C2orf42, GADD45B, MIR145, RPL36A, AURKAIP1, PINLYP, SLC35F3, CXCL3, COL9A2, TIGD2,
H3-3B, TNNT3, ESS2, CORO1C, GNAI3, HS1BP3, HOXA10, NMUR1, PRR5, IST1, TSLP, KLK10, PPP3R1, GFI1B, COG2, CEBPD, GAS2L1, SMOC1, LHFPL7, NSFL1C, SIX5, VAC14, MAN2C1, NOMO1, OCM,
PREP, NOC3L, SLC6A4, ZBP1, PEX5, C19orf12, HROB, DUSP1, ACBD4, CENPS, RGMA, UPK1A, RAB2B, SRR, OR2C1, MIEN1, PHACTR3, TEX261, MRPL20, LRRC73, CHD1L, MFAP1, CLU, COMMD1, CBY1,
NDUFAB1, GLYCTK, VARS2, TMEM176B, SCAI, AVPR1B, ZC3H10, PRND, ZNF746, RBPMS, OPN5, SYT12, SMCO1, TAGLN, RNF14, CCDC42, SLC30A5, SRP9, CFTR, DHX9, SACK1H, SLC33A2, MBD4, PTS, ALPK1,
ZPBP, SFN, MSH4, CCDC191, CMAHP, RDH13, PPDPF, CAPN1, GLIPR1L1, HOXC10, PRSS27, RASGRP2, BAK1, MYL6, EEIG2, CST6, CASP2, SNORD19, FBP2, RHBDF2, GALP, EIF5A, SLC52A2, DNAH9, CIBAR2,
TRAF7, CD6, ACTR1A, PCDHB17P, DHX58, MIR449B, AANAT, CACNB3, TENT5A, EDRF1, MIR449A, LRRC59, DUSP16, TMEM98, N4BP2L2, VGLL4, SIK2, KDM1A, SMARCD1, DHX57, ZBTB39, RHOT1, NXNL2, ADGRB1, C18ORF21,
GBP2, SLC35E4, SNORD32A, UBR7, PDLIM7, AKT1, ARL2, TSPYL1, AADAT, NPFF, KLHDC10, KHK, APOL2, NOTUM, H2AC11, HSPB6, SLC5A8, TTLL6, BTBD18, EGLN3, NIT2, SNORD93, MXD3, PTP4A1, METTL13,
SNORA16A, PCBP2, RPL7A, PPFIA4, MAD2L2, ERMP1, PCDHB11, SORT1, RAB3IP, C4orf36, GPR160, PEAR1, CCP110, PRKCG, SLC12A3, RPL38, PRSS57, FBXL15, POP5, RASA4, PSMC6, COL26A1, NT5M, CABIN1, SUFU,
UNC45A, FUCA1, BUD13, ESPN, SLC16A14, POLM, PYCARD, ZNF189, NDUFV2, AGO2, UBE2T, TOGARAM2, GGT7, PNISR, TBC1D21, ZC3H14, RPL37, GDF5, RNASEH2A, CENATAC, SCN2A, TELO2, TCTN3, SMIM5, WDR4,
NDUFA6, MYO1H, EFNA1, TSLIG3B, MAPT, HERC4, C16orf90, COL12A1, COQ2, MYO3B, CHMP1A, RFTN1, CRH, DENND4B, TEDC1, TPH2, CLPB, LPCAT3, RASAL1, LYL1, TCEA2, NPR3, BCL2L1, LY6D, TMTC4,
DHX16, HHIPL1, CFAP97D1, CEP85, ADNP, ZNF566, PIGO, TPRG1L, HOXA3, HOXC5, LSM4, NAPA, PCDHB2, SLC37A1, C4orf46, NFIL3, RNF169, SMG6, CD72, RHOF, FPGS, DLK2, B4GALT7, RPP30, WEE2,
HDDC3, EPPIN, INTS15, MORN2, KIF1B, POMC, RALGDS, TRABD2B, RPL11, TMEM44, RBM4B, NUP98, PPIL1, RNF185, FBXO42, SNHG7, MIR200C, DET1, WDR38, RPGR, FOXD2, DALRD3, LRP10, ESCO1, DDX20,
GNL3L, FAM133B, AARS2, ATP8B2, KIDINS220, EXOSC8, CLCC1, MIS18BP1, CHADL, ASGR1, GPRC5B, PPARD, GLOD5, ERCC8, ATAD3A, TRIM46, ARHGDIA, VPS26A, IL27RA, CRBN, ANKRD39, LYSMD1, GAA, IRAG1, PPIF,
APOB, KAZALD1, RHBDD2, CNMD, CNIH1, CHP1, AFTPH, LOC100505478, JUN, MCIDAS, CDKL4, ALDH18A1, TAF15, C1RL, HS3ST3B1, LMOD3, MYO1A, UCK1, MRPL53, RPL34, SP100, SLC7A6, YJU2, ISCU, KCNG3,
RFC5, PLA2G6, ISOC2, DUSP3, MYOG, CDK5RAP3, LY6G5B, CCDC137, ENTPD6, ADK, NOP56, HSH2D, UBA2, WDR70, UBE2F, PRPF18, ZMYM2, THBS3, GMFG, STK31, YBX2, ELOVL4, ATP5MJ, STRA8, SEMA6A,
CTC1, RPL7L1, LAMA5, GVINP1, CPZ, RFC3, LRRN3, PIGW, SNF8, LIF, TEKT5, RUBCNL, RNF126, PTCD3, ARHGAP19, TP53, TRIP10, RAB13, CCNA2, COASY, SH2D4B, SNORD99, SEC31B, FBXO34, FMOD,
TMED2, PSMB5, TMEM201, SLC9A1, PABPC4, RBM17, ATP9A, H4C11, IFT122, PEX10, SLC30A1, MED4, CCR4, H2AC13, PMPCB, CDH10, DNAJB9, COX19, FRG1, NPR1, DIAPH1, MSRA, TCP11, BAZ2A, PMM1,
PAXBP1, SSH2, FBXO47, NPPC, CFAP210, GON7, LIMD2, POLE, SLC43A2, LTBP4, KIAA1191, TRMT10A, PARL, MYO19, SNHG8, PYROXD1, ITGA8, ALG5, TLCD2, CYP19A1, TBC1D7, MEIS3, FXR2, SCARNA2, TMEM95,
TLR1, AKAP8L, LSM11, CDK2AP2, CENPA, CHIT1, CBX2, RASGEF1A, ZNF639, SCN3A, TESK2, ATXN1, ANKRD13D, GPR107, MIR484, RAB32, CCDC126, C1orf35, NIPAL3, OASL, SNX19, M1AP, SNX21, MRPL39, NBN,
FAM220A, PITPNM1, CCDC83, B3GNT8, DDX47, TBL3, RBM46, PXN, PTPN20, TAMM41, KANSL1, TRRAP, MIR143, MYO10, SEC24C, PDXP, EFNA4, RPS20, SPAG7, TAAR9, SCAP, SYS1, CXCL12, WDR77, RBIS,
PXMP2, SNX16, C8orf82, PTMA, ERCC1, SGPL1, NPR2, PRCP, OR6S1, COX15, PTPRF, RRAGA, PCDHB10, ARK2N, FNTB, REV1, MC1R, ALKBH7, GRN, TMEM106C, UBR3, INSYN2B, TRIM21, ZBTB48, SNORA17B,
SPC24, C1R, COX14, CIMAP1D, TOR1AIP2, PCDHB3, FKBP4, FAM234A, GRINA, CSDC2, TRAPPC3L, NCEH1, CCDC88B, MORF4L2, C1S, IFNG, RNF41, PDCD2L, DUS3L, MRPL11, CLEC4D, MUC1, PPP6R2, TANGO6, MIR338,
SAA3P, IFT38, COA7, GRIN2A, PIH1D1, ACADVL, PRMT3, NR2C1, U2AF2, NRXN2, MPND, ADAMTS17, ABCA2, AP5B1, CNEP1R1, ARMC7, OR51M1, CERCAM, LRRC66, MTF1, IGFBP3, HARS1, CD55, CARS2, HSD17B6,
FBXL22, TNFAIP3, STUM, ERCC4, PRPSAP1, SNORD49B, SLC6A6, CFAP299, FMC1, SLC39A9, TAPBP, R3HCC1, MIR760, DUSP23, SUOX, LRP4, FGF18, WNT11, LETM2, CIDEB, MPP2, SCARNA17, NEK8, PIK3AP1, POLA2,
CDC42BPG, EDAR, THAP7, CENPC, FEN1, PRODH2, MS4A10, C1QC, KLHDC9, DNMBP, VEGFA, SOCS3, NLE1, RASSF5, ASB18, KLHL11, GNA14, ICAM4, MIR615, OSCAR, RNPEPL1, PHYKPL, NOG, INPP5K, ERP27,
LIX1, ZBTB45, FBXO33, SCARNA8, ACAA2, PLEKHA3, SELENOM, MEGF10, PSMC4, TP53RK, SH3GLB1, NLRX1, PPP2R2D, B9D1, SUMO3, ABCC8, RND2, MOCS1, ARL8B, SNORD65, SAMD4A, PITPNC1, KRTAP10-7, RNF135, MRPL17,
CCR10, MAPKAPK3, SECISBP2, FLT3LG, ADRA2B, DDX46, CEACAM1, BLTP2, SUCLG1, BCAS2, AAAS, TRAPPC3, CNN2, NIPBL, BAZ1B, SYCE2, PLSCR5, LITAF, PCNX2, EDN1, TRIM31, CRYBA2, TMEM50A, TBC1D9B, IAH1,
CCDC73, VMO1, ASIC5, RUFY4, PRR23A, SNORA24, SRCIN1, ABCA3, PDGFRL, INTS1, MYCL, COXFA4L2, MAPKAPK5, DCTPP1, TMPRSS9, NUP160, PLEKHB1, EEF2, C11orf16, TRAF3, HAS2, CEP162, GPATCH3, SWAP70, C12orf43,
SPR, H2BC11, SRRT, TSTD3P, DTNBP1, TMEM101, AQR, STXBP3, CDC50CP, RIMBP3, PML, TTC19, OVCA2, DNAJB14, UQCRC1, CWF19L2, TSC1, PRKN, KDM3B, FOXS1, MRPL9, DTX3L, NARF, WNT7A, THTPA,
HPS1, ZNF764, SH3BP5, TSFM, ZNF251, KCNK4, ANKRD40, CHD9, CDH23, ZMYM5, RTN4RL1, H2BC13, TEX2, HDAC10, PCDHGB2, SLC2A4, JAGN1, UBE2K, KRTCAP2, SLC25A1, DAZAP2, SLC2A5, NGDN, ADAM9, DLX2,
ZNF761, UBE2L6, EEF2KMT, RFWD3, CLEC4G, FAM167B, LMTK2, NECTIN2, EIF2S1, POLR2F, EIF3F, EMILIN2, OPRD1, BCLAF3, PUF60, ACHE, NDUFB10, IQUB, SOCS2, EMC8, FERMT3, MRPL45, WNT7B, IQGAP2, PARK7,
VPS18, RIPOR1, RASD1, TAS1R1, TMEM143, PGA5, ARL5C, EXOSC6, ISG20L2, CNNM2, CD7, CXCR1, ABHD14B, RPS5, C1orf52, PLIN3, RMP64, AOX1, APMAP, SMC3, DYNC1LI2, ASL, VPS35L, PPP1R42, DOP1B,
DYNLL2, GAD1, ZC2HC1A, PDZD7, GINS4, DBNL, ITIH1, PARP9, CFAP74, ZNF821, DRC12, RBP7, TAF1C, CDKAL1, CDK9, H2AZ1, RABGGTA, PLCD3, ARTN, ARHGAP9, KLC2, NUDT1, GNG10, PRRC2A, NTRK1,
PIGC, TM4SF5, TBC1D14, ALDH5A1, COL13A1, AGFG1, NUP88, METTL25B, BPI, POLR1F, AMZ2, GPR157, ASPNAT, HAL, LSMEM1, MED20, MRPL38, IFIT2, COL27A1, POC1A, TOP1MT, DNAH1, MIR24-2, RPL32, TAP2,
EPHA4, YPEL1, ZNF560, VKORC1, NOB1, BMS1, RPP25L, AHSA1, USH1G, MAPK9, DDX24, SLC35B1, ZBED3, ZSCAN21, FNDC8, IFNB1, FBXO43, RASL10A, GLI1, TMEM247, IL6, GATB, INKA1, PDK2, MAP4K2,
COL14A1, OLFML3, RNF39, KCNK13, GNL3, DUOXA1, KCNJ2, ATOSA, TGM2, NPM3, EGR2, CUEDC2, PCP4, STRA13, ARHGEF12, WDR37, SLCO2B1, RGS9, CCDC110, GYPA, INHBE, ITGA10, KPNA1, BATF, PEX26,
VIM, SLC10A4, POU5F2, FKBP7, NUDT17, ASF1B, HOGA1, CD300LG, CENPB, DKK2, ADH1A, RPS3A, ESR2, MOB3B, ANKAR, NXPH1, NGFR, LRRC15, MYOF, CAPN8, FIMP1, TTC9B, DBT, MTRF1L, POLR3A,
CACNG5, MYO1D, GNMT, LETMD1, DTD1, RAI1, APOA1, CBL, MAN2B2, RPL27, MAFB, MAGIX, PLBD2, SEC14L5, SLCO5A1, RTN4, TTC5, PLK4, NEK9, TLCD1, CYTH4, PYCR3, RAC3, ERCC5, SNCG,
FFAR1, ENOPH1, LACTBL1, DOK4, SAMD1, ANKLE1, PLEKHO2, TEX264, HSD17B14, CKAP2L, NAGPA, MIR425, MIGA2, GADD45G, MISO1, C11orf86, NEMP2, LRCOL1, BLOC1S4, USF2, COL1A1, RBM14, SPART, DNMT3L, PLCL1,
EXD1, P2RY6, ATP5MC2, SYPL1, TRIM25, HLA-DQB1, CROCC, MAP1LC3B, PRMT9, GIMAP3P, HEXIM1, APLF, MOAP1, CPLX2, PCDHGB7, ATOH8, PPM1G, GDF15, TENT5B, TEX22, CCT6B, ARPC3, POLQ, BHLHE40, MICAL3,
TKFC, KBTBD13, STK11, MRM2, PAGR1, AMH, TPD52L2, SNAPC5, SCARA5, CRK, MRPS33, SCO2, ZNF710, CFAP52, M6PR, MIR499A, RAD51AP1, DNAJB2, PRPH, MTMR6, CRYZ, PRKCB, FOXJ1, ABCC5, SELL,
H3-3A, LTBP1, LRRC3C, SLC12A9, PLRG1, RTCA, NES, VIPAS39, ERLIN2, H1-6, RAB37, PRSS56, LIMD1, TOR2A, ENDOV, HAPLN2, ADHFE1, DCTN1, RBM28, PIDD1, BAMBI, STK4, TERT, TM2D2, CC2D1B,
ZNF398, RPS17, B3GAT2, PCDHGA1, RAE1, NKIRAS2, ORAI1, SLC25A34, GRIFIN, DOCK5
